Phenotype: decreased urine calcium level
Species: Mus musculus
Database: Mouse Genome Informatics, Mammalian Phenotype annotations of single-gene genotypes
Description: abnormally low amounts of calcium in the urine
Identifier: MP:0002986
Synonyms: hypocalciuria; reduced urinary calcium concentration; reduced urinary calcium level; reduced urine calcium level
Parent terms: is a abnormal urine calcium level; is a decreased calcium level

Genes whose perturbation gives this phenotype (10):
- Gpr4 (G protein-coupled receptor 4): Gpr4<tm1Mglg>/Gpr4<tm1Mglg> PMID:26068853
- Slc12a3 (solute carrier family 12, member 3): Slc12a3<tm1Ges>/Slc12a3<tm1Ges> PMID:9786924
- Phex (phosphate regulating endopeptidase homolog, X-linked): Phex<Mhdabap024>/Y PMID:29735309; Phex<Mhdabap024>/Phex<+> PMID:29735309
- Tfap2b (transcription factor AP-2 beta): Tfap2b<tm1Rbu>/Tfap2b<tm1Rbu> PMID:12695560
- Akr1b1 (aldo-keto reductase family 1 member B): Akr1b1<tm1Skc>/Akr1b1<tm1Skc> PMID:10913167
- Kcnj10 (potassium inwardly-rectifying channel, subfamily J, member 10): Kcnj10<tm1Lst>/Kcnj10<tm1Lst> PMID:19420365
- Slc4a11 (solute carrier family 4, sodium bicarbonate transporter-like, member 11): Slc4a11<tm1.1Jrcy>/Slc4a11<tm1.1Jrcy> PMID:23942972
- Stk39 (serine/threonine kinase 39): Stk39<tm1.2Slin>/Stk39<tm1.2Slin> PMID:20813865; Stk39<tm1.1Arte>/Stk39<tm1.1Arte> PMID:20091762; Stk39<tm2.1Arte>/Stk39<tm2.1Arte> PMID:25994507
- Atp6v1b1 (ATPase, H+ transporting, lysosomal V1 subunit B1): Atp6v1b1<vtx>/Atp6v1b1<vtx> PMID:28934385
- Casr (calcium-sensing receptor): Casr<tm1Ces>/Casr<tm1Ces> PMID:7493018; Casr<tm1Ces>/Casr<+> PMID:7493018; Casr<Nuf>/Casr<Nuf> PMID:15347804
